# positive regulation of oocyte development

Organism: Rattus norvegicus
Source: Gene Ontology annotations
Aspect: biological process
Evidence codes: IMP mutant phenotype; ISO sequence orthology

Any process that increases the rate or extent of the process whose specific outcome is the progression of an oocyte over time, from initial commitment of the cell to its specific fate, to the fully functional differentiated cell.

Genes annotated directly (3):
- Cyp51 (cytochrome P450, family 51): involved in, IMP PMID:11133687
- Pde3a (phosphodiesterase 3A): acts upstream of or within, ISO
- Pde5a (phosphodiesterase 5A): acts upstream of or within, ISO

Identifier: GO:0060282
Parent terms: is a positive regulation of cell development; is a regulation of oocyte development; is a positive regulation of reproductive process
Regulates: positively regulates oocyte development
